Organism: Homo sapiens
Source: Enrichr library Azimuth 2023
Set type: marker genes of a cell type
Resource: https://azimuth.hubmapconsortium.org/

Genes (9):
AMBRA1 EEF1A1 EHF LCN2 RPL41 RPLP1 S100A6 SLPI TACSTD2

Gene set: Kidney-L1-Papillary Tip Epithelial
